Organism: Caenorhabditis elegans
Source: WormEnrichr library Coexpression Predicted GO Biological Process 2018
Set type: genes predicted for the term from their co-expression with genes already linked to it

Genes (181):
aat-5, abt-2, abts-3, ace-2, acy-1, aex-3, atgp-1, avr-15, B0303.11, bar-1, cab-1, camt-1, catp-7, cca-1, ccb-1, cccp-1, cdka-1, ceh-18, cha-1, ckr-2, clip-1, cpna-1, cpna-5, daf-5, deb-1,
dgk-1, dkf-2, dlk-1, dop-1, dop-2, dop-5, dyc-1, dyn-1, eat-4, eat-6, egl-10, egl-15, egl-19, egl-2, egl-21, egl-44, egl-8, exc-5, exc-7, F10E7.9, F21D12.3, fbl-1, frm-3, fut-8, gap-1,
gar-1, gar-2, gbb-1, gbb-2, gcy-28, gnrr-4, gon-1, gon-2, gpa-3, gpa-7, gpcp-1, gtl-1, hda-4, hif-1, hlh-11, ida-1, ist-1, itr-1, jnk-1, jph-1, kcc-2, kcnl-2, kin-1, kin-2, kin-29,
klf-1, klu-1, klu-2, let-756, lgc-39, lgc-50, lgc-56, lin-14, lin-18, lin-2, madd-4, madf-9, mans-2, marc-5, mbl-1, mca-2, mca-3, mec-1, mef-2, mgl-2, mgl-3, mlk-1, mrp-1, nca-2, ncr-1,
ncx-4, nep-2, nhl-1, nhx-4, nkb-1, nkb-3, nlg-1, nlp-14, npr-28, olrn-1, pat-12, pat-2, pcp-1, pde-1, pde-4, pde-6, pdfr-1, pept-3, plc-1, ptl-1, qui-1, R07E3.1, rab-3, rbf-1, rig-6,
rimb-1, saeg-1, sbt-1, scd-2, sem-4, slo-1, slo-2, sma-10, smp-2, snf-3, snt-4, snt-5, soc-2, sulp-7, syd-1, tag-180, tat-2, tax-6, tmc-1, tom-1, tpa-1, trak-1, trk-1, trp-1, trp-2,
twk-17, twk-7, twk-8, tyra-3, ubc-17, unc-10, unc-103, unc-104, unc-13, unc-14, unc-16, unc-18, unc-2, unc-36, unc-41, unc-43, unc-49, unc-53, unc-58, unc-64, unc-68, unc-7, unc-77, unc-79, unc-80,
unc-82, unc-9, vha-5, vhp-1, Y70G10A.3, ZC190.4

Set: cAMP-mediated signaling (GO:0019933)
